# mRNA 3'-splice site recognition

Organism: Arabidopsis thaliana
Source: Gene Ontology annotations
Aspect: biological process
Evidence codes: IBA biological aspect of ancestor

Recognition of the intron 3'-splice site by components of the assembling U2- or U12-type spliceosome.

Genes annotated directly (1):
- AT3G18790 (pre-mRNA-splicing factor ISY1-like protein): involved in, IBA

Identifier: GO:0000389
Synonyms: nuclear mRNA 3'-splice site recognition
Parent terms: is a mRNA splice site recognition
